GO term: D1 dopamine receptor binding
Species: Rattus norvegicus
Database: Gene Ontology annotations
Description: Binding to a D1 dopamine receptor.
Identifier: GO:0031748
Synonyms: D1A dopamine receptor binding
Parent terms: is a dopamine receptor binding
Aspect: molecular function
Evidence codes: IBA biological aspect of ancestor; IDA direct assay; IEA electronic annotation; IPI physical interaction; ISO sequence orthology; ISS sequence or structural similarity

Genes annotated directly (14):
- Agtr1a (angiotensin II receptor, type 1a): enables, IPI with Drd1 PMID:22193384
- Arrb2 (arrestin, beta 2): enables, IPI with Drd1 PMID:19200235; IBA; ISO
- Atp1a3 (ATPase Na+/K+ transporting subunit alpha 3): enables, IPI with Drd1 PMID:21809413
- Cav2 (caveolin 2): enables, ISO; ISS PMID:15569306
- Dlg4 (discs large MAGUK scaffold protein 4): enables, IPI with Drd1 PMID:23041629
- Drd3 (dopamine receptor D3): enables, IPI with Drd1 PMID:14732731
- Gnas (GNAS complex locus): enables, IPI with Drd1 PMID:15798088; IBA; ISO
- Grk3 (G protein-coupled receptor kinase 3): enables, IPI with Drd1 PMID:20837135
- Nsf (N-ethylmaleimide sensitive factor, vesicle fusing ATPase): enables, IPI with Drd1 PMID:20623535
- Ppp1r1b (protein phosphatase 1, regulatory (inhibitor) subunit 1B): enables, IPI with Drd1 PMID:19465068
- Ptger1 (prostaglandin E receptor 1): enables, IEA; ISO
- Ptpn11 (protein tyrosine phosphatase, non-receptor type 11): enables, IPI with Drd1 PMID:23328768
- Snx5 (sorting nexin 5): enables, IDA PMID:23195037
- Vps35 (VPS35 retromer complex component): enables, IEA; ISO
